Hairy cell leukemia variant
Homo sapiens, DisGeNET, all sources

UMLS: C0349633
Class: Neoplastic Process

Score 0.3 or more (1):
- IGHV4-34 (immunoglobulin heavy variable 4-34)

Score below 0.1, mostly text-mined (12):
- BRAF (B-Raf proto-oncogene, serine/threonine kinase)
- IL2RA (interleukin 2 receptor subunit alpha)
- ISG20 (interferon stimulated exonuclease gene 20)
- CD200 (CD200 molecule)
- CD1D (CD1d molecule)
- CD81 (CD81 molecule)
- EPHB2 (EPH receptor B2)
- MYC (MYC proto-oncogene, bHLH transcription factor)
- MAPK1 (mitogen-activated protein kinase 1)
- SPN (sialophorin)
- TP53 (tumor protein p53)
- MYMX (myomixer, myoblast fusion factor)
